Organism: Homo sapiens
Source: ChEA3 tissue library, breast
Content: genes co-expressed with the factor in samples of this tissue

Co-expressed genes (299):
KRT12 MOK HLA-DMB LYST RP11-512G4.1 SEPTIN4 CTXN3 CLEC2D PTPRCAP TRAC PRIMA1 H1-1 HCLS1 TRAF5 CD37 TCEAL2 IL16 LCK HVCN1 PARVG ZNF266 SKAP1 TRAF3IP3 ENTPD1 FCMR
CD74 MED28P6 CXCR4 CD4 ZNF655 CD53 RASAL3 FCRL1 RGS1 SIRPG ADAM28 HLA-DRA CYTIP AHSA2P TMC8 ZNF512 MLANA JAK3 MYB EVI2B SMIM35 IKZF3 DCAF8 HLA-DPA1 ACAP1
BTN3A3 FAM78A CD3E HLA-DOA RP11-75L1.2 APOBEC3G CAPN3 GNG2 IKZF1 SMARCA2 GOLGA5P1 RASSF2 RPS14P8 CD27 GMFG HDAC4 INPP5B GRAP TBC1D10C NCKAP1L ITGAL PTPRC LCP2 HLA-DQB1 THEM4
CD52 TIA1 FBXL7 HSFY2 ZNF224 CERKL IL12RB1 POLM RP11-9J18.1 HLA-DMA VAMP1 GIMAP5 RNF103 CD28 RPL23P10 CD6 RASGRP2 NLRC3 HLA-DRB1 TRAF1 RP4-635E18.9 CCDC88B TAPBPL NAIP KHDC4
DEF6 AUTS2 SASH3 CCDC141 IL2RB GRAPL LIMD2 CEP85L ANGEL2 MYO1G IRF4 CLK2 PLCB2 FMNL3 PSD4 ERAP2 WIPF1 IL10RA PHF11 ARHGAP30 ZNF528 CELF6 PLXDC1 AKNA LGALS9
EPB41 RHOH LGALS8 GPR171 SELPLG GZMA GABBR1 FNBP1 SARAF AMY2B NFU1P2 DDX17 BCL11A TUBB4A GUSBP2 ITGA9 EVL CHRM3 ZNF875 MTCO3P31 VAV1 ZNF83 ARMCX4 PLA1A NOL4L
PDCD4 RCOR3 AC027612.3 PIK3CD ING5 YY1AP1 PLA2G2D CLEC4F FCRL6 CD84 TXK RP11-157L3.6 PMEL POMC RUNX1 VAMP4 RBM6 IL7R CLEC4G APBA1 IGHVII-44-3 LRRC15 GAL3ST4 IL4I1 MS4A6A
LCN10 RP11-568K15.1 PLXNC1 TIGIT ZNF514 CR2 KANSL3 ARHGDIB HLA-F STXBP2 RGS14 CYTH4 DOCK2 TRAV36DV7 CDC14A NLRP1 MARF1 TLR10 CD3D LBH SLCO2B1 PARP8 KCNAB2 POU6F1 ACP5
CNTRL DMTF1 ZNF43 PSTPIP1 DOCK8 RPS16P8 SLC16A12 TUBA3D CEP76 PYHIN1 CD79A LTB RP11-567M21.3 PTPN7 PCGF3 CCL19 FCER2 TBC1D27P SOX5 LRRC37A2 PLCL1 DOCK10 STAT4 GBP5 ZAP70
RP11-341D18.6 CCDC146 GZMM CRTAM OR10Z1 GPR155 CFAP44 IKBKB MICAL1 ASB4 SCML4 ZNF831 SCAF4 CLK1 LYL1 RPL21P123 GZMK LRRTM3 OR10AE1P RP11-326C3.4 CORO1A ARHGEF1 C1orf21 TKTL2 RP11-779O18.2
POU3F2 LDLRAD3 NPM1P11 KRT18P43 SAMD9L TNRC6C TRANK1 RCAN3 SLA TNFRSF19 POGZ PHF21A NCKAP5 NELL2 XXBAC-BPG181M17.5 LPAR6 NIBAN3 IRF8 KLHL3 CARD8 CD22 SELL NAT1 RPL3L TTLL8
ZNF736P1Y TAS2R40 KCTD6 CCR7 OR10V3P HPCAL4 AGO4 RNF19BPX IFT172 PRDX2P4 IGLVV-58 CEP57L1P1 C20orf96 SP140 OR5D2P SEC31B RPL31P49 NDUFA5P7 PIM2 GPR26 ATM CCDC24 C2orf92 RP11-484D4.3

Transcription factor: LEF1 (lymphoid enhancer binding factor 1)
